# cytochrome complex assembly

Organism: Homo sapiens
Source: Harmonizome dataset GO Biological Process Annotations 2025
Set type: biological process
Association: gene-biological process associations from curated gene annotations
Measurement: association by literature curation

The aggregation, arrangement and bonding together of a cytochrome complex. A cytochrome complex is a protein complex in which at least one of the proteins is a cytochrome, i.e. a heme-containing protein involved in catalysis of redox reactions. (Gene Ontology, GO_0017004)

Genes (9):
COA6, COA7, COX10, COX15, COX18, CYBA, HCCS, SLC25A46, SURF1

Link: http://amigo.geneontology.org/amigo/term/GO:0017004
